Compound: ETHOSUXIMIDE
Species: Homo sapiens
Database: DGIdb

Targets (5):
- CACNA1G (calcium voltage-gated channel subunit alpha1 G): blocker; ChEMBL, TEND, TTD, TdgClinicalTrial
- CACNA1H (calcium voltage-gated channel subunit alpha1 H): blocker; ChEMBL, PharmGKB
- CACNA1I (calcium voltage-gated channel subunit alpha1 I): blocker; ChEMBL, PharmGKB
- CYP3A4 (cytochrome P450 family 3 subfamily A member 4): PharmGKB
- SCN1A (sodium voltage-gated channel alpha subunit 1): PharmGKB
